Organism: Canis lupus familiaris
Source: Gene Ontology annotations
Aspect: molecular function
Evidence codes: IEA electronic annotation

Genes annotated directly (1):
- KCNA5 (potassium voltage-gated channel subfamily A member 5): enables, IEA

GO term: voltage-gated potassium channel activity involved in SA node cell action potential repolarization
Enables the transmembrane transfer of a potassium ion by a voltage-gated channel through the plasma membrane of an SA node cell contributing to the repolarization phase of an action potential. A voltage-gated channel is a channel whose open state is dependent on the voltage across the membrane in which it is embedded.
Identifier: GO:0086090
Synonyms: voltage-gated potassium channel activity involved in SAN cell action potential; voltage-gated potassium channel activity involved in sinoatrial node cell action potential
Parent terms: is a voltage-gated potassium channel activity involved in cardiac muscle cell action potential repolarization
